# RPS3A

Organism: Homo sapiens
Source: Enrichr library BioPlex 2017
Set type: proteins that physically interact with the named protein or belong to its complex
Resource: http://bioplex.hms.harvard.edu/

Genes (35):
RPL30, RPL28, ZNF324B, RBM4B, KNOP1, PRR11, RPL37A, RBM34, NOP53, ZCRB1, H2AX, CNBP, ZNF512, ZNF2, SART3, ZBTB48, RPS8, RPS2, FGF8, ZNF22, NIFK, PPAN, H1-4, GPATCH4, BHLHA15,
ZC3HAV1, PUM3, HNRNPA1, WDR46, H1-6, E4F1, RRS1, U2AF2, RPS14, ZBTB38
